mmu-miR-192-5p
Mus musculus, RegNetwork

Targets (199):
Ank1, Col5a1, Runx1t1, Pmaip1, Lbp, Mier3, Nsg1, Hmgb1, Trim32, Tmem167, Camta1, Fastkd2, Slc11a2, Ppp1ca, Il21, Cldn2, Spaca1, Ceacam20, Ilrun, Atp1b1, Gmeb1, Kcne3, Grhl1, Cdc6, Stard7,
Zdhhc16, Klhl42, Adgrg6, Mapk10, Gpr61, Tmem134, Nsl1, Pggt1b, Tex55, Larp4, Tgfbr2, Lpar3, Gabpb2, Tesk1, Cbl, Pabpc4, Kras, Capn13, Gpr22, Rab2a, Enc1, Gabrb2, Stk35, Scn8a, Slc71a2,
B4galt2, Ltn1, Papola, Recql, Tcf7, Rabgap1, Mrtfb, Ccnt2, Zkscan1, Kpna6, Elf4, Ankrd12, Pabpc5, Ubr5, Ralgapa2, Nr6a1, Otor, Akap10, Pip4k2b, Shq1, Ppp1r18, Dock7, Ing1, Tox, Atf1,
Gas2, B3glct, Abcc3, Dyrk3, Serpine2, Mecp2, 4930503E14Rik, Srsf6, Ereg, Mageb18, Trps1, Pcdh12, Diaph1, Fndc3b, Plpp7, Sel1l3, Olig3, Arfgef1, Atg4a, Eaf1, Igdcc3, Ppp2r1a, Nts, Ms4a4b, Ttpal,
Zfhx3, Acvr2a, Tmem230, Akr1b1, Hk2, Ldlrad3, Mtmr4, H3f3b, Prkacb, Sh3rf3, Chd6, Ctnnbip1, C77370, Alcam, Dyrk1a, Trip4, Dnajc5b, Mmd, Ctcf, Slc5a3, Hells, Ankrd44, Slc6a5, Plau, Wnk1,
Zeb2, Arhgap6, Dcaf10, Vps13c, Pkp4, Fam229b, Kcna4, Rrm1, Sema4d, Dhx58, Cnga4, Prickle1, Git2, Stk3, Fshr, Ppp1r1c, Bmx, Krt76, Wnt7a, Pitpnb, Pogz, Nipbl, Bhlhe22, Cdk2, Nopchap1,
Frmd4b, Dbt, Tmed7, Zpld1, Senp2, Ablim1, Dele1, Tll1, Phf8, Lrrfip1, Edc4, Zswim3, Runx1, Npas3, Zfhx4, Apln, Spink6, Dcc, Blcap, Rictor, Samd4, Adgrl3, Fbxo9, Lpar4, Zbtb34,
Myo9a, Sip1, Rb1, Myo5a, Mtus2, Myot, Dnajc18, Arhgap36, Epb41l1, Ttc14, Igf2, Hoxa1, Plekha1, Rnase6, Lrrc57, Pcdh19, Taok1, Wdr44, Ppwd1, Ryr3, Slc72a1, Zbtb18, Msn, BC049635
